Organism: Homo sapiens
Source: miEAA, NPInter mature

microRNAs (147):
hsa-miR-1289, hsa-miR-320d, hsa-miR-605-5p, hsa-miR-765, hsa-miR-519c-3p, hsa-miR-425-3p, hsa-miR-544a, hsa-miR-154-3p, hsa-miR-129-5p, hsa-miR-493-5p, hsa-miR-1253, hsa-miR-769-3p, hsa-miR-633, hsa-miR-619-3p, hsa-miR-449c-3p, hsa-miR-1226-3p, hsa-miR-2052, hsa-miR-3171, hsa-miR-214-3p, hsa-miR-4307, hsa-miR-505-3p, hsa-miR-660-5p, hsa-miR-129-2-3p, hsa-miR-15b-3p, hsa-miR-18b-5p,
hsa-miR-20b-3p, hsa-miR-455-3p, hsa-miR-653-5p, hsa-miR-125b-2-3p, hsa-miR-876-3p, hsa-miR-3143, hsa-miR-587, hsa-miR-142-3p, hsa-miR-320e, hsa-miR-2117, hsa-miR-18a-3p, hsa-miR-483-3p, hsa-miR-301a-3p, hsa-miR-513c-5p, hsa-miR-382-5p, hsa-miR-1205, hsa-miR-576-3p, hsa-miR-320c, hsa-miR-4328, hsa-miR-519e-3p, hsa-miR-2115-3p, hsa-miR-550a-3p, hsa-miR-200c-3p, hsa-miR-139-3p, hsa-miR-624-3p,
hsa-miR-509-3-5p, hsa-miR-509-3p, hsa-miR-33a-3p, hsa-miR-21-3p, hsa-miR-539-5p, hsa-miR-454-3p, hsa-miR-302a-3p, hsa-miR-520h, hsa-miR-665, hsa-miR-146b-3p, hsa-miR-7-2-3p, hsa-miR-335-3p, hsa-miR-431-3p, hsa-miR-515-3p, hsa-miR-548t-5p, hsa-miR-553, hsa-miR-1303, hsa-miR-383-5p, hsa-miR-631, hsa-miR-369-3p, hsa-miR-532-3p, hsa-miR-597-5p, hsa-miR-145-3p, hsa-miR-524-3p, hsa-miR-520a-3p,
hsa-miR-141-3p, hsa-miR-497-3p, hsa-miR-320b, hsa-miR-520d-3p, hsa-miR-195-3p, hsa-miR-1224-3p, hsa-miR-20a-3p, hsa-miR-140-3p, hsa-miR-365a-3p, hsa-miR-130a-3p, hsa-miR-1827, hsa-miR-126-3p, hsa-miR-3200-3p, hsa-miR-762, hsa-miR-376c-3p, hsa-miR-3125, hsa-miR-15a-3p, hsa-miR-607, hsa-miR-450b-3p, hsa-miR-19a-3p, hsa-miR-590-3p, hsa-miR-580-3p, hsa-miR-410-3p, hsa-miR-513a-3p, hsa-miR-3202,
hsa-miR-200a-3p, hsa-miR-490-3p, hsa-miR-424-3p, hsa-miR-1286, hsa-miR-3179, hsa-miR-33b-3p, hsa-miR-182-3p, hsa-miR-1183, hsa-miR-4314, hsa-miR-374b-3p, hsa-miR-510-5p, hsa-miR-299-3p, hsa-miR-3065-3p, hsa-miR-586, hsa-miR-16-1-3p, hsa-miR-940, hsa-miR-409-5p, hsa-miR-300, hsa-miR-200a-5p, hsa-miR-381-3p, hsa-miR-374a-3p, hsa-miR-4271, hsa-miR-675-3p, hsa-miR-548n, hsa-miR-625-3p,
hsa-miR-3163, hsa-miR-520g-3p, hsa-miR-155-3p, hsa-miR-3175, hsa-miR-562, hsa-miR-1208, hsa-miR-1283, hsa-miR-320a-3p, hsa-miR-4735-5p, hsa-miR-29b-2-5p, hsa-miR-3137, hsa-miR-492, hsa-miR-767-3p, hsa-miR-525-3p, hsa-miR-3121-3p, hsa-miR-301b-3p, hsa-miR-548k, hsa-miR-514b-3p, hsa-miR-3145-3p, hsa-miR-130b-3p, hsa-miR-626, hsa-miR-4295

microRNA set: CD47
